Kinase: FYN (FYN proto-oncogene, Src family tyrosine kinase)
Species: Homo sapiens
Database: KEA3, PhosphoNetworks.rawKSI library
Content: substrates found on protein microarrays (PhosphoNetworks)

Substrates (59):
PDS5A, SRSF1, CENPS, MDFI, SOX10, NFATC4, ETS1, RBM17, RSBN1, HLCS, FIP1L1, ZHX3, BFAR, TSC22D3, SSBP4, MLX, C19orf25, FOSL2, NDUFB4, NAP1L5, HMGN3, HNRNPD, MTA1, ATF6, MYRF,
DLST, SRA1, TUT4, CNOT10, EIF4B, HCLS1, XRCC4, LRRFIP1, SFMBT1, ETS2, CTTN, PLG, CSRP3, ARGFX, OTUD7B, PRKACA, TERF2IP, SNRNP70, SSX2, KHDRBS2, ERI3, WDR45B, ZNF511, NCBP2, EIF2AK2,
ZRANB2, NEK3, UBE2L3, MAPK7, ASAP3, TCEAL6, LZTFL1, ZCCHC8, ZYX
